Gene set: linker cell(WBbt:0005062)
Species: Caenorhabditis elegans
Database: WormEnrichr library Anatomic Associations WormBase 2018
Set type: genes associated with an anatomical structure

Genes (38):
- acr-16 (Acetylcholine receptor subunit alpha-type acr-16)
- arx-7 (Actin-related protein 2/3 complex subunit 5)
- bar-1 (Beta-catenin/armadillo-related protein 1)
- cul-3 (Cullin family profile domain-containing protein;Cullin neddylation domain-containing protein;Cullin-3)
- dmd-3 (Doublesex- and mab-3-related transcription factor dmd-3)
- eor-1 (C2H2-type domain-containing protein;Zinc finger protein)
- gar-3 (Muscarinic acetylcholine receptor gar-3)
- glr-2 (Glutamate receptor 2)
- gon-1 (A disintegrin and metalloproteinase with thrombospondin motifs gon-1;Peptidase M12B domain-containing protein)
- him-1 (Structural maintenance of chromosomes protein 1)
- him-4 (EGF-like domain-containing protein;Ig-like domain-containing protein)
- hlh-12 (Helix-loop-helix protein hlh-12)
- lag-2 (Protein lag-2)
- let-70 (Ubiquitin-conjugating enzyme E2 2)
- lin-17 (Frizzled-4)
- lin-29 (C2H2-type domain-containing protein;Zinc finger transcription factor lin-29)
- lnkn-1 (Protein linkin)
- mab-20 (Semaphorin-2A)
- mig-2 (Ras-related C3 botulinum toxin substrate 1;Signal recognition particle protein)
- mig-5 (Segment polarity protein dishevelled homolog mig-5)
- msp-3 (Major sperm protein 3)
- nhr-67 (Nuclear hormone receptor family member nhr-67)
- nob-1 (Homeobox protein nob-1)
- pkc-1 (Protein kinase C;Protein kinase C-like 1B)
- pqn-41 (Polyglutamine-repeat protein pqn-41)
- rbx-1 (RING-box protein 1)
- sek-1 (Dual specificity mitogen-activated protein kinase kinase sek-1)
- set-16 (PHD-type domain-containing protein)
- smc-4 (Structural maintenance of chromosomes protein 4)
- sphk-1 (Sphingosine kinase 1)
- srsx-18 (G-protein coupled receptors family 1 profile domain-containing protein)
- srx-45 (Serpentine receptor class X 45)
- swd-2.2 (WD_REPEATS_REGION domain-containing protein)
- ten-1 (EGF-like domain-containing protein;Teneurin-1;Tox-GHH domain-containing protein)
- unc-5 (Netrin receptor unc-5)
- wrm-1 (Armadillo repeat-containing protein wrm-1)
- yif-1 (Protein YIF1)
- zmp-1 (Matrix metalloproteinase-A)
